Organism: Sus scrofa
Source: Gene Ontology annotations
Aspect: cellular component
Evidence codes: IBA biological aspect of ancestor; IEA electronic annotation

Genes annotated directly (3):
- SPTBN4 (spectrin beta, non-erythrocytic 4): located in, IEA
- MAP2 (microtubule associated protein 2): is active in, IBA | located in, IEA
- TPX2 (TPX2 microtubule nucleation factor): located in, IEA

GO term: axon hillock
Portion of the neuronal cell soma from which the axon originates.
Identifier: GO:0043203
Parent terms: is a cellular anatomical structure; part of axon; part of neuronal cell body
